Organism: Homo sapiens
Source: miEAA, miRPathDB Reactome mature

microRNAs (19):
- hsa-miR-34a-5p
- hsa-miR-193b-3p
- hsa-miR-215-5p
- hsa-miR-4513
- hsa-miR-92a-3p
- hsa-miR-4720-5p
- hsa-miR-6729-5p
- hsa-miR-653-5p
- hsa-miR-3605-3p
- hsa-miR-324-5p
- hsa-miR-4649-5p
- hsa-miR-331-3p
- hsa-miR-615-3p
- hsa-miR-651-3p
- hsa-miR-5588-5p
- hsa-miR-6855-3p
- hsa-miR-4799-3p
- hsa-miR-24-3p
- hsa-miR-100-5p

microRNA set: DNA Replication
